# ciliary pocket membrane (GO:0020018)

Organism: Mus musculus
Source: miEAA, GO Annotations indirect mature

microRNAs (5):
mmu-miR-466d-5p mmu-miR-466k mmu-miR-466l-5p mmu-miR-5135 mmu-miR-466i-5p
